Organism: Gallus gallus
Source: Gene Ontology annotations
Aspect: molecular function
Evidence codes: IEA electronic annotation

Genes annotated directly (1):
- CDADC1: enables, IEA

GO term: dCTP deaminase activity
Catalysis of the reaction: dCTP + H2O + H+ = dUTP + NH4+.
Identifier: GO:0008829
Parent terms: is a hydrolase activity, acting on carbon-nitrogen (but not peptide) bonds, in cyclic amidines; is a deaminase activity
